Organism: Homo sapiens
Source: MSigDB 2026.2.Hs, GO biological process

Members (35):
G3BP1, BICD1, CAPRIN1, CSDE1, RPS23, DAZAP2, CIRBP, ANG, HECA, BECN1, STYXL1, PRKAA1, PRKAA2, YTHDF3, YTHDF2, ATG5, MAPT, DDX6, GRB7, DYNC1H1, LSM14A, YTHDF1, C9orf72, EIF2S1, USP10,
FMR1, DDX3X, UBAP2L, G3BP2, ATXN2L, TIA1, OGFOD1, ATXN2, PRRC2C, IGF2BP1

Set: GOBP_CYTOPLASMIC_STRESS_GRANULE_ASSEMBLY
cytoplasmic stress granule assembly
Exact source: GO:0034063
